# Tectochrysin

Organism: Homo sapiens
Source: DSigDB
Evidence: PubChem bioassay activity

Targets (5):
- CYP1A2 (cytochrome P450 family 1 subfamily A member 2)
- CYP2C19 (cytochrome P450 family 2 subfamily C member 19): Potency 0.3981 uM
- CYP3A4 (cytochrome P450 family 3 subfamily A member 4): Potency 10.0 uM
- MAPT (microtubule associated protein tau)
- SENP8 (SUMO peptidase family member, NEDD8 specific)
